Disease: granulomatosis with polyangiitis
Species: Homo sapiens
Database: Rat Genome Database disease ontology annotations
Description: An autoimmune disease that is characterized by necrotizing granulomatous inflammation of the upper and lower respiratory tract, glomerulonephritis, vasculitis, and the presence of antineutrophil cytoplasmatic autoantibodies (ANCAs) in patient sera, and is located in lung, located in kidney, located in skin resulting from an autoimmune attack by antineutrophil cytoplasmic antibodies against small and medium-size blood vessels.
Identifier: DOID:12132
Synonyms: necrotizing respiratory granulomatosis; Wegener's granulomatosis; Wegener's syndrome; Wegener granulomatosis; Wegener granulomatosis, formerly; WG
Parent terms: is a autoimmune disease of blood; is a interstitial lung disease; is a skin disease; is a kidney disease; is a Anti-Neutrophil Cytoplasmic Antibody-Associated Vasculitis
Evidence codes: EXP inferred from experiment; IAGP association of genotype and phenotype; IDA direct assay; IEP expression pattern

Genes annotated directly (12):
- CCR3 (C-C motif chemokine receptor 3): IEP PMID:11529927; IEP PMID:12716450
- CCR5 (C-C motif chemokine receptor 5): IAGP PMID:12858455
- CD36 (CD36 molecule (CD36 blood group)): IEP PMID:21412229
- CD40LG (CD40 ligand): IEP PMID:21411717
- CTLA4 (cytotoxic T-lymphocyte associated protein 4): IAGP PMID:12022356
- FCAR (Fc alpha receptor): IAGP PMID:22147912
- FCGR3B (Fc gamma receptor IIIb): EXP from CTD PMID:16482158
- IGF1 (insulin like growth factor 1): IEP PMID:2772560
- IL10 (interleukin 10): IAGP PMID:11838849
- PRTN3 (proteinase 3): EXP from CTD PMID:25288799
- THBD (thrombomodulin): IEP PMID:20156770
- VTN (vitronectin): IDA PMID:12126637
